Organism: Homo sapiens
Source: RegNetwork

Targets (51):
- ABCB1 (ATP binding cassette subfamily B member 1)
- ABCC1 (ATP binding cassette subfamily C member 1 (ABCC1 blood group))
- BAX (BCL2 associated X, apoptosis regulator)
- BIRC5 (baculoviral IAP repeat containing 5)
- BMI1 (BMI1 proto-oncogene, polycomb ring finger)
- CD44 (CD44 molecule (IN blood group))
- CDKN1A (cyclin dependent kinase inhibitor 1A)
- CDKN1B (cyclin dependent kinase inhibitor 1B)
- CIITA (class II major histocompatibility complex transactivator)
- CLU (clusterin)
- CSNK2A1 (casein kinase 2 alpha 1)
- CSNK2A2 (casein kinase 2 alpha 2)
- CTSD (cathepsin D)
- DDB1 (damage specific DNA binding protein 1)
- DKK3 (dickkopf Wnt signaling pathway inhibitor 3)
- EFNB3 (ephrin B3)
- GRHL1 (grainyhead like transcription factor 1)
- HDAC2 (histone deacetylase 2)
- HLA-A (major histocompatibility complex, class I, A)
- HLA-B (major histocompatibility complex, class I, B)
- HLA-C (major histocompatibility complex, class I, C)
- HLA-E (major histocompatibility complex, class I, E)
- HLA-F (major histocompatibility complex, class I, F)
- HLA-G (major histocompatibility complex, class I, G)
- HMGA1 (high mobility group AT-hook 1)
- ID2 (inhibitor of DNA binding 2)
- IFNG (interferon gamma)
- LRRN3 (leucine rich repeat neuronal 3)
- MAX (MYC associated transcriptional regulator X)
- MCM10 (minichromosome maintenance 10 replication initiation factor)
- MCM2 (minichromosome maintenance complex component 2)
- MCM3 (minichromosome maintenance complex component 3)
- MCM4 (minichromosome maintenance complex component 4)
- MCM5 (minichromosome maintenance complex component 5)
- MCM6 (minichromosome maintenance complex component 6)
- MCM7 (minichromosome maintenance complex component 7)
- MCM8 (minichromosome maintenance 8 homologous recombination repair factor)
- MDM2 (MDM2 proto-oncogene)
- MIR202 (microRNA 202)
- MXD1 (MAX dimerization protein 1)
- MXI1 (MAX interactor 1, dimerization protein)
- MYBL2 (MYB proto-oncogene like 2)
- NDRG1 (N-myc downstream regulated 1)
- NES (nestin)
- NGFR (nerve growth factor receptor)
- NMI (N-myc and STAT interactor)
- NTRK1 (neurotrophic receptor tyrosine kinase 1)
- SKP2 (S-phase kinase associated protein 2)
- TP53 (tumor protein p53)
- TP53INP1 (tumor protein p53 inducible nuclear protein 1)
- YAF2 (YY1 associated factor 2)

Regulator: MYCN (MYCN proto-oncogene, bHLH transcription factor)
